Organism: Rattus norvegicus
Source: Alliance of Genome Resources disease annotations
Evidence codes: IEA electronic annotation

Associated genes (1):
- Gon4l (gon-4 like): implicated via orthology, IEA based on GON4L (Hsa)

Disease: Li-Takada-Miyake syndrome
An autosomal recessive intellectual developmental disorder characterized by prenatal-onset growth impairment, developmental delay, mild intellectual disability, speech impairment, progressive and disproportionate microcephaly or small head, facial asymmetry, congenital heart anomaly, and brain structure abnormalities that has material basis in homozygous mutation in the GON4L gene on chromosome 1q22.
Identifier: DOID:0070801
Synonyms: GON4L-related disorder; LTMS
Parent terms: is a autosomal recessive intellectual developmental disorder; is a microcephaly; is a congenital heart disease; is a language disorder
